Organism: Homo sapiens
Source: Alliance of Genome Resources disease annotations
Evidence codes: IAGP association of genotype and phenotype

Associated genes (1):
- UGDH (UDP-glucose 6-dehydrogenase): implicated, IAGP

Disease: developmental and epileptic encephalopathy 84
A developmental and epileptic encephalopathy characterized by onset in the first months or years of life of refractory seizures, severely impaired global development, impaired intellectual development, absent speech, and inability to walk that has material basis in homozygous or compound heterozygous mutation in the UGDH gene on chromosome 4p14.
Identifier: DOID:0112219
Synonyms: DEE84; early infantile epileptic encephalopathy 84; EIEE84; Jamuar syndrome; UGDH-RELATED CONDITION
Parent terms: is a early infantile epileptic encephalopathy; is a autosomal recessive disease; is a developmental and epileptic encephalopathy
